Organism: Candidozyma auris
Source: Gene Ontology annotations
Aspect: biological process
Evidence codes: IEA electronic annotation

Genes annotated directly: acts upstream of or within, IEA (4):
CJI97_000140, B9J08_000135, B9J08_003101, CJI97_001654

Further genes annotated to more specific terms (34):
CJI97_001011, CJI97_001853, CJI97_004584, B9J08_001065, B9J08_002121, B9J08_004598, B9J08_000166, CJI97_004061, CJI97_002049, B9J08_004867, B9J08_003574, B9J08_002294, B9J08_001782, B9J08_002957, B9J08_003680, B9J08_000708, B9J08_005399, B9J08_002620, B9J08_004495, B9J08_000992, B9J08_003080, CJI97_003030, B9J08_002923, B9J08_002490, B9J08_004784,
B9J08_000770, B9J08_002827, B9J08_004070, B9J08_003477, B9J08_004907, CJI97_001541, CJI97_004585, CJI97_004991, B9J08_002908

GO term: RNA splicing
The process of removing sections of the primary RNA transcript to remove sequences not present in the mature form of the RNA and joining the remaining sections to form the mature form of the RNA.
Identifier: GO:0008380
Parent terms: is a RNA processing
Child terms with annotated genes: RNA splicing, via transesterification reactions (25); RNA splicing, via endonucleolytic cleavage and ligation (9)
